Gene set: Malignant Tumor Of Colon
Species: Homo sapiens
Database: Harmonizome dataset DisGeNET Gene-Disease Associations
Link: https://www.disgenet.org/browser/0/1/0/C0007102
Set type: disease
Association: gene-disease associations curated from genetic association studies
Measurement: genetic association by data aggregation from genome-wide association and other genetic association studies

Genes (2648):
RNGTT, TRAPPC9, DNMT1, TSPAN1, MDM2, TNFRSF11B, PPA1, H4C1, PAK6, KLRG1, HNF1A, GATA6, RIOX2, VHL, STK11, KCNH2, SSBP1, G3BP1, VEGFC, SLC12A3, MT1F, MUC15, DUOX2, SLC16A1, CD81,
CSNK2A1, RHOA, GALNT4, BACH1, RAB43, ACTRT3, TXNIP, THBS2, ELK1, INSIG2, BAX, POPDC1, TNS2, HPRT1, SLC19A3, H4C9, LGALS12, CHD7, LOC105371045, DPPA4, ATRNL1, PCSK9, ATM, ING2, PNKP,
CNDP2, MORC2, ST7, CAMTA2, ANTXR1, IGF1R, BNIP3, TERF2IP, NELL2, TDG, PAK4, VDR, MLH3, ITIH5, ITGA7, UMPS, IL4, AGR2, ICOSLG, POU5F1B, DGKZ, SMURF2, ATP2B4, SMR3B, KATNB1,
PTTG1, ECT2L, IDUA, GPR55, CITED2, SDC4, ANOS1, ELOVL5, MTOR, WAS, TYRO3, KDM5C, PIWIL4, RUNX1T1, PTP4A3, CYP27B1, FSHR, F2RL1, PLA2G4A, GSTO1, UVRAG, KRIT1, NTF4, KCMF1, LLGL1,
CCNC, CALM3, HAND1, MEST, ELAVL1, GEMIN2, NRAS, CASZ1, PAWR, CXCL13, COL11A1, RAC3, CCDC66, TCIM, ACOXL, HDAC1, STAT4, SLC12A9, LPAR1, NLRP5, APOBEC1, AKR1C1, LIG4, SLC25A26, MUS81,
BTK, GRHL1, TSGA10, RBBP8, MSTO1, RNF4, ALCAM, RIOK1, CALM2, UCHL5, ATP2A2, PRDM1, RARB, SYT1, PNPLA2, CLU, BCL2L2, TM7SF2, TXNRD2, TUBA1B, E2F4, SLC2A2, GNG12, GSN, SOD1,
FADS2, JUN, LGALS1, NHERF1, VPS41, IRF3, NRIP1, IARS2, TWIST1, HPS5, PKP2, SLC6A18, MLKL, HECW2, ACCS, SNX1, FPGS, NAA10, P4HB, MRPL36, TRMT11, ANKRD36B, CYP17A1, CD248, APP,
RAG1, PLA2G7, KLK7, RCHY1, UQCRFS1, HSPD1, GJA1, DIABLO, ITGA2, CASP7, CLPTM1L, SAC3D1, MYBPC3, A2M, ADRA1A, RXRA, ZMAT3, TMSB15B, RAB25, FOXE1, GATD3, CCNA2, JAK2, HSF1, GNAI2,
NT5C, DES, GPR143, GDF15, IL21, ACTR1B, MOK, CCN4, BAP1, ZEB2, AKAP4, IFNA13, GH1, BCAM, GRAP2, TMEM97, PRKAB1, ABCE1, MSI1, FGF18, RALBP1, SFPQ, MYLK, RPL15, DVL2,
CETN1, MMP14, RNF19A, ACR, GFER, CIMIP1, SUMO1, VCAN, RAB22A, IGF2BP1, STAT6, IL23A, NEO1, LAMC1, DLC1, UNC5C, SCAF11, HABP2, ETS2, BHLHE22, PODXL, EEF2K, ORAI1, TFAM, TCTN1,
HHIP, EPHB2, ATAT1, CNNM4, WNT1, ITGB4, C1GALT1, PRPF6, IL24, CEACAM8, FOXN3, LTF, WIF1, SELENOF, EIF3M, FSD1, CEACAM4, FERMT1, MYL2, ABHD5, RPS6KA3, CYP2D6, PPP1R2C, TCHP, LPL,
ARB2A, EPHB6, DPP4, GLI3, SLC22A3, ELAVL2, GLRX3, BRI3, CD36, REEP6, PCP4, PDCD1, RBFOX2, DCN, GDNF, RDX, OLFM4, BATF2, RPL30, NOX5, TSPAN8, CYB5D2, PNP, MST1, GPX1,
YWHAZ, SLC12A5, TDRD6, NHLRC2, CCND2, MAD1L1, SKP2, ACACA, ATN1, MTDH, ABCG2, RUVBL2, TRPM6, NR1I2, HEXB, DPEP1, DTYMK, TMEM8B, PHF21B, ST6GAL1, FAS, LRRC32, SIM2, IL1B, ABCA1,
CAD, PRRX2, FHL1, LMNB1, JAG1, CKM, PARK7, BGN, PIN1, HAVCR1, PPP1R13B, MYOM2, PLA2G1B, XAF1, MAZ, APAF1, SSX2B, SMYD2, TEK, SPPL3, NR0B1, TP63, PHLPP2, UCN, GMNN,
RPIA, NEK10, DEFA5, BRD4, BUB3, CIP2A, PDK1, GRIK2, DIAPH1, KDM5B, FZD2, STT3A, LAYN, UTS2R, NAIP, CISH, TCF19, PIAS4, BCL11B, CDK5RAP3, FDXR, CFTR, HDAC6, EIF4ENIF1, PNO1,
GATA4, LGALS3, CRYGC, CCL17, IHH, CCR6, DENR, GRM3, RETREG1, ERBB4, GHR, SCGB2A1, BMP4, USF1, SERPINF1, KLF6, TSC2, KAT2B, DUSP1, PLD4, G6PD, XRCC5, RABGEF1, B2M, MYO1A,
SLC7A1, FFAR1, GPX2, FASN, CALB2, GSTT2, CXCL8, AIMP2, HDAC10, CYB5A, CRIP1, MS4A1, LGR6, EPHA5, COTL1, ASF1A, CLEC3B, TRIP13, TFF2, ANG, HSPH1, GPR42, HOXB3, LIN28B, EDN2,
GABRA1, SFRP1, SEMA5A, SPHK2, EVL, SSTR4, CCND1, CCNP, RANBP2, FGF20, MAP3K21, HNRNPA1, EIF3C, MMP7, SCO2, FOS, CCL2, NTSR1, CALD1, LCK, NOTCH4, PROKR1, RBP4, RFC1, POSTN,
SLK, HNF1B, COL1A2, PPARG, GZMB, JAM2, BCL2L11, EHMT2, BBC3, HIC1, SMUG1, FZD1, CEACAM3, CD28, PXN, LIAT1, HK2, EXOC7, PRMT8, VTI1A, FABP7, TMED7-TICAM2, PRDX1, CTSD, PRR14,
USP17L2, GSTM1, TYMS, HFE, USH1C, PRDX5, PITX1, RNASEH2C, VANGL1, FAN1, AR, SMAD2, PTN, RAD51B, CXCR2, IFI27, CACNB1, PDLIM7, TP53I3, BMPR1A, RMDN1, REEP5, RHOC, BRAF, RIN1,
NOC2L, CD40LG, LRP1, POLDIP2, HIP1, HAVCR2, AHR, WNT11, DIP2B, TMEM132D, TM4SF1, SASS6, IRS4, MAP2K3, DPYS, SLC4A2, XPA, STARD13, HLTF, JMJD6, MYCBP, MAP3K10, CORO1A, MKI67, WNK1,
GNRHR, CEP55, CYP26A1, IGFBP4, RPS6KA2, SLC2A3, DEK, TGM2, NAT1, MKNK1, KDM4B, MAPK14, SPHK1, VIPR1, EPHA7, FLT4, ICOS, KCNA5, RAB32, NTRK2, TMEM37, IL4I1, SMARCB1, CEACAM7, ACTG2,
LIFR, RMC1, ARC, PRPF31, RNASE3, TNFRSF9, RRM1, POU2AF2, ADAMTS12, KCTD12, MTRR, SOX17, PIP5K1A, AMPD3, TGFB2, FHL2, GJB1, SAA1, RIPOR3, SGSM3, PECAM1, DPYD, CEBPA, SHROOM2, MOB1A,
WNT6, NAMPT, CIZ1, FSD1L, CASP3, TMEM69, EPAS1, HOOK2, CDC42, SATB1, NUF2, CERS4, AXL, PLA2G3, PDE4B, STARD3, EDN3, SELENOP, IL9, HSD17B4, TRIM11, MC4R, TIMELESS, CALR, HAS3,
CTCFL, TIAM1, DLX4, GPA33, IMMP1L, GLI1, GALNT12, CKS1B, KLRC4-KLRK1, DUSP10, ACTG1, SNED1, KDM3A, GALNT6, ANPEP, GREM1, EGR1, EPHB4, IL33, MUC13, WLS, KL, GALR2, CKB, SLFN12,
AHRR, BSG, FPR2, JAK3, RSF1, CCL20, THAP11, CYB5R1, USP22, HLA-A, CHAF1A, LEP, CTNND1, ADCY9, IRF9, NPRL2, GNAO1, UGT1A7, GSDME, ALB, ANXA6, BCL2L1, PLCG1, CASP8AP2, NAT10,
GCNT3, FANCM, NUSAP1, TENM3, NOD2, SDF4, CHI3L1, CRH, ACVR2A, GUCA2A, ENPP7, PTPN1, U2AF2, NTN1, AVP, CALM1, TLE5, ADM, PTGS2, AIMP1, TPBG, ME1, FSCN1, SIRT2, CXCR4,
PF4, ROS1, FGF2, TNFSF10, GCNT2, RUVBL1, HSPA8, HBP1, KRT19, LRATD1, CHD5, ANGPTL4, BMPR2, SRPX2, CTBS, CDO1, RACK1, SUFU, MAP2K5, SLC23A2, STAT2, PRKCZ, IDO1, APCDD1, NFKB1,
CADM1, PIWIL1, MSH6, ILK, NR0B2, RHOJ, CTTN, MAP2K6, NME6, CYP4F3, SOAT1, WHRN, CSF2, GUCY1A1, TP73, TAPBP, CSNK1A1, CDX1, ACAD8, KDR, XDH, CRK, LRG1, HLA-B, MUC3B,
MFAP1, RIGI, NAA40, SERPINE1, WWOX, MVP, H4C13, TP53INP1, CCR5, GPATCH1, VIM, NAV2, SLC5A5, PRSS55, CREB1, MAPT, TGFB3, LNPEP, NF1, LIPC, DDIT3, MAMSTR, ERVW-1, METTL16, WDR5,
ADAMTS18, IL1R2, CXCL10, OXT, BMP2, MYNN, GHSR, PPP1R21, RGS19, PML, RAF1, UNG, MRTFA, ACTL6A, PUF60, ZFP36, UGT1A1, SLC16A12, EZR, CTHRC1, FADS1, HNRNPLL, CASK, BAALC, METAP1D,
PTPN2, SFN, COL18A1, LCN2, PTPRU, FOXD3, NIT2, SQSTM1, SNAI1, RPE65, CYP2R1, DCBLD1, TYRP1, GSTK1, PRSS22, PLOD1, BAMBI, POGLUT1, DRD2, KLF14, CEACAM5, TICAM2, DCLK1, PSG2, TMEM238L,
PCNX1, LUC7L3, AKAP12, ITGA2B, RNASEL, PREP, TKTL1, CXCL17, DSC3, NR5A2, HMGA2, ITGA3, MYD88, ARHGEF1, ACSS2, BRINP1, WNT3A, PLA2G2A, DHCR7, IRX5, POU2F1, SST, TSPO, FOSL2, MUC1,
SRPK2, ALOX5, PRODH, DDX53, PRR5-ARHGAP8, GOLPH3, IL6, BAG1, PALD1, RECK, CCNB1, NUCLEOLIN, DKK3, CFHR1, RPLP1, DNASE1, SERPINA3, TERF2, CST5, LSAMP, GADD45B, TFPI, LAMA5, MACROH2A1, PSMB6,
MACROD2, PINX1, FOXP3, DLL1, CXCR3, H4C15, RPS27, LPIN1, FRY, D2HGDH, DDR1, CCN1, TNFRSF6B, CHDH, MTHFD1, IL10, FGF4, RBM38, STIM2, TOP2A, CD24, RPSA, MSI2, ARHGEF5, LIN28A,
DRG1, TRPM7, FZD10, SP1, RPS27A, CYP2W1, CHAT, ST13, HSPA12A, SOCS2, TNFRSF8, MAK16, BAK1, RNF14, REM1, SNRK, PER3, NLRP6, AHCY, DGKB, KLK2, ZBTB7C, ITGB3, CDH1, LIMS1,
RPL37, TNFSF9, CPOX, USHBP1, SLC44A1, KDM8, ASRGL1, FCGRT, P2RX5, HOXA6, CBFA2T2, ADRA2B, ETS1, HLA-G, ACSL1, ACE, PAM, CTH, FMN1, HAPLN1, CA2, IL6ST, CILK1, MBTPS1, APC2,
SATB2, BABAM1, FOXA2, GPLD1, CDH13, PLA2G2D, SLC1A5, CHMP5, TNC, NANOG, MTMR3, POLB, CASP6, CCL4L2, CA4, ITGA4, CMPK1, MTHFR, LPAR2, CYP24A1, PPIF, MICA, KIF22, CDKN1B, CAV1,
ENTR1, TRPC5, RBBP4, TPM4, TANC1, PIM1, TLR9, CLCN4, ASPRV1, SSX2, CDX2, SLC22A5, SELE, CSRP1, EZH2, ADAMTS15, PIM3, MYCBP2, NEU3, TGFBR1, H4C5, ANGPT1, CD276, H4C12, NFKB2,
RTKN2, ASCC1, PPP1R11, LMTK2, CARD10, RIPK3, SDC1, PSMB8, PIK3R1, FFAR2, PYROXD1, DHCR24, RPS24, CYP7A1, RAC2, SNCG, DRC8, IFNGR1, S100A9, OGG1, DERL1, PLAC8, CRIPTO, FOXK1, NUP62,
DMBT1, MACIR, DDX17, TKTL2, MAT2A, NFE2L3, SPINK1, FSTL1, LRRK2, AQP1, JAG2, PRDX2, RNF43, ITGB8, SYMPK, ACLY, RAD50, SAA2, BRIP1, RALY, BMAL2, RGCC, CD40, HM13, SIRT3,
PLAU, CDK8, TRIM21, CXCL12, SULT2A1, RFC2, SEMA3F, RAC1, CSTB, USP6, ALPP, PRKAR1A, TERT, CALU, MBP, PEDS1-UBE2V1, NR4A2, LILRB1, LEF1, PPARA, DNMT3B, SHC1, TNFRSF10A, OLR1, SETBP1,
TGFBR2, ANGPTL2, RYR3, IL32, DEFB104A, ARHGEF17, MED12, TMPRSS11D, SUZ12, LGALS3BP, GLS2, ALX4, CHRDL2, PHF20, KEAP1, DEFB104B, CSF3, PKHD1, CHTF18, SREBF1, AKAP3, MTX1, OPN1LW, GPI, RHBDF1,
CLN3, AKAP10, ADA2, RGN, STRA6, FPR3, AGT, ZEB1, CFH, VTA1, COX8A, BTF3, LSR, CDKN3, OR7C1, SYK, KDM4A, TBPL1, EMILIN1, DENND5B, DEFB103B, TRAP1, USP7, ISG15, SRPRB,
TUSC3, B3GNT7, DGUOK, FUT4, CCNL2, TMIGD2, CLIC1, OCTN3, LDHB, SOX9, MMP21, TMSB4X, FUS, GTF2H1, PRKAA1, PHLDB3, TADA2A, IFRD1, GUCA2B, PRRT2, PLK1, NEK8, CCL27, CDK6, EIF2AK3,
ISG20, SGPL1, IL1RN, PEAK1, KITLG, FXN, CDKN1C, CNN3, HSPB2, ODC1, MAOB, VSIR, EOMES, SERPINB3, PLCB1, TPM2, EIF4E, SRGN, CA13, MUC5AC, LIMD2, MYEOV, ADAM17, RHPN2, PPID,
MTM1, WWTR1, DNM1L, GORASP1, ARID1A, ST6GALNAC1, GAST, PDGFRB, NLRP12, NLRP1, PCBD2, YAP1, MAP3K20, KRT8, PIK3CB, HSPB3, RAPGEF5, CSN2, TYMP, DCTN6, PIK3CA, SYBU, SCAF1, KLF4, MGMT,
TNKS, MUC4, CRIPTO3, SOX2, HLA-C, EME1, SLC66A1, BDNF, CD80, FBXW7, FMO5, MAPK9, NHERF2, BRAP, SMG1, PDLIM5, HMOX1, NEMF, TRPC6, DBF4B, C1QBP, SUV39H1, EDIL3, SNX9, ITGB1,
PER2, CDCP1, NUAK1, TEKT5, SEPTIN9, AGER, MMP2, ASCC2, PPP1R8, FZR1, RASSF1, RMDN2, IGF2BP2, RRM2, PPM1D, BCL2L12, CCL18, ACAN, CD44, VASH1, GPX3, PTBP1, KRAS, AADAC, MLH1,
DEFB4A, EIF3D, H4C11, PIK3CG, USP10, NANOGP8, PLA2G15, HSP90AA1, PROM1, BCL10, CD68, SMARCA4, POU2AF3, PSMG1, ING4, USP47, FUT6, USO1, PTPN12, H4C3, SPAG9, CACNA2D1, ALKBH5, ZNF827, CTNNA1,
CCDC83, DHX36, PPARD, SLC25A20, OGA, MAX, FN1, MRPL41, CARD9, DYRK1B, LOX, ISYNA1, CDK4, RECQL5, MAPK7, DICER1, TUBB3, EIF3G, ALK, MAPK12, ZKSCAN3, DEFB4B, CDKN2B, XRCC6, NEUROD1,
FOXM1, HSPG2, ZNRD2, MED25, KCNIP4, MRE11, NFE2L2, MUC2, CLEC4M, FTH1, HOXB13, NOS2, DDB1, TCF7, SENP1, UHRF1, FASLG, ATR, TMTC1, HDC, TPM3, TBX5, GUSB, CD82, PCLAF,
BAD, SOX30, MT-CO3, CBLL2, NOP2, PRKAG2, PPM1H, FKBP5, GATA5, PCYT1B, VCL, OSMR, PROK1, GLO1, CHRNA4, RANBP3, CTLA4, KLK14, PPP1R12C, CRISPLD2, MARCHF2, SPON2, MIF, CCK, GARRE1,
COL1A1, IFNG, NME7, ARPC2, PMS2, GMDS, PTGES, S100A4, VPS37A, CBS, TRIM72, EIF5A, IL2, MUTYH, MAP3K11, HOXD10, FHIT, TBX3, CENPI, STAT1, SLC1A2, HDAC3, XBP1, GCLC, TGFBR3,
EPHB1, CTDSPL, SDAD1, AGO1, HSPA2, RPS6KB1, EFNB2, GLP1R, HSP90B1, RPL28, TMED3, LRIG1, GAPDH, TRA2B, CLDN3, HMGCR, PHF5A, ATXN3, RMDN3, MUC17, PGGT1B, INPP4B, EPCAM, PLG, NCOA4,
HCRTR1, ACTB, TRIM23, GNL3, CABLES2, PREX1, ADAM10, CDH17, CUL4A, RPS20, EGLN1, JAK1, DTL, CYP7B1, IGFBP7, NUCB2, PDXP, CDKN1A, PGK1, TNFAIP8, CHD1, TOP1, SMAD4, IL22RA2, FUT7,
CD151, TOX2, MAP3K5, CD63, TNFRSF17, NDRG1, PLB1, NGFR, PGF, FCGR3A, FOLR1, IL17F, NGF, SLC22A16, MARK2, CXCL14, FZD5, CHCHD5, KLK4, XPR1, DACT2, ABCC1, MMP13, ZNF91, MPZ,
FBXO39, SPSB2, UTP23, OR1J2, PBX3, CEP131, DYNLL1, MAP2K1, ELANE, SCAF8, SOCS1, CABLES1, PES1, TIPE2, IRF1, NOX1, SDC2, MEP1A, COL4A2, LIF, STAT5B, PRKD1, HTN3, STK3, WNT2,
CUL2, FGFR3, HIPK2, HOXC13, OBP2A, DCC, CDH11, OPN1SW, TAGLN, IL2RA, CEMIP, SPARC, FANCC, ARG1, ESR1, TNFSF14, SOD2, ACKR3, CYB5R3, AIM2, SASH1, XRCC3, DNM3, SNAI2, MFAP5,
GPR137, ISM1, F3, PIWIL2, TGFA, ZFP91, SERPINB2, SMOC2, CASR, NME1, SLC2A4, IRAK2, AKR1B1, JUND, CD274, GATA3, DEFB103A, NR1H2, HMMR, TUBA1C, MDM4, SDCBP, TRPC1, ADNP, HOXA5,
S100A8, INHBA, KIF2C, TSTD1, CASP10, MYRF, MT2A, DCAF1, CHFR, CDK9, UGT2B17, LIMA1, RPS18, PDLIM4, ADAM9, NFATC2, ST14, PRSS1, FBLN1, ITGAM, CUL4B, F2RL3, SLC29A2, CDK14, ZNF277,
ERBB2, SYNE1, CBX8, EI24, CERS5, KAT5, PROKR2, MS4A12, MCL1, ZNF148, CYP2E1, PRDX3, RELA, ADCYAP1R1, VIP, NR4A1, SIVA1, MYO16, ZBTB20, SMARCA1, USP46, SGO1, TRAF2, MTARC2, ITIH4,
CEP85L, NECTIN4, EPHA2, SLPI, OXA1L, TPX2, KIF2A, AGO2, DCTN4, XCR1, MMP3, PALLD, CAMKMT, MECOM, GPC1, IL7, CCAR2, RPE, REG4, TNIK, SERPINB5, FEM1B, DIXDC1, MARCKSL1, JMJD1C,
INPP5D, NME4, PSD, TET2, STEAP4, RSPO2, ZNF410, SND1, TET1, TIMP1, TTYH2, SLC5A8, SLC52A2, UBR5, BMP3, LMNA, ABCB1, USE1, F5, PEG3, BACE2, NIBAN2, MED1, PDE5A, IL23R,
MGLL, GATAD2B, CHEK1, STMN1, SMAD7, MMP9, PIK3R2, ATG4B, ATP5F1E, PYY, CACYBP, CDHR2, C10orf143, NME9, XPC, CCDC88A, FH, PLEKHA8, CBLL1, MIXL1, CDK1, ITGA5, GLI2, CXCR1, ACTA2,
TNFAIP3, PFKFB3, DDA1, RNF34, UTRN, CTSE, TIMP3, F11R, LYPD8, AFDN, NCAPH, PMEPA1, BECN1, SFRP4, SLCO2A1, KDM2B, BIN1, COL2A1, ABCB6, NEK4, PRP4K, CTNNB1, SYVN1, CLCA1, CCNH,
KMT2B, BOC, CTSB, IL15, MAP2K7, GCLM, IL2RG, NWD1, CEACAM6, BCL2A1, VSTM2A, SPTBN1, SLC25A3, NOXO1, TP53BP1, ACAP2, E2F1, CYP1A1, SLC52A1, CCN2, PTGIS, XRCC1, MMP23B, EIF4EBP1, CYP3A4,
BRS3, PDRG1, BAAT, NDC80, MARCKS, NR3C2, MUL1, DEDD, PRKCB, BRCA2, WNT3, CXCL1, DNLZ, CCR4, EBP, HOXA3, RAPGEF1, FAP, QRSL1, DSTN, SHMT1, DAPK2, PBK, IL15RA, UFD1,
TTK, CKAP4, HMGCS2, DAPK1, CHRM3, POMC, NME2, MYCN, ORC6, QTGAL, TOB1, MED13L, LRRC8A, DNAJA3, LTBP3, ADIPOR2, KLHL1, APOA1, UNC93B1, CRABP1, CFAP44, CAT, CA9, PPP2R1B, MSN,
TMPRSS4, RENBP, MSH3, EIF4B, NOB1, ADIPOR1, NPM1, DVL1, CCDC80, DEFB1, BICC1, L1TD1, PHF14, RAN, GSK3B, NOTCH3, SULT1E1, DSCC1, MED15, SPRY2, LDLR, ABCC3, LPAR3, ATG3, EPS8,
THBS1, ESRRA, MMP25, PMS1, COL4A6, TAS2R14, ZNF143, TTC22, FOXO3, PRKN, USP4, NKAP, SH3KBP1, TBPL2, RTKN, PCBD1, SLC2A1, CBX3, PTPRT, FBP1, JADE3, GDE1, HMGB1, CSRP3, TXN,
SLCO1B1, USP54, ATF3, FURIN, SMAD6, APOE, PIK3C3, ADCYAP1, NLRX1, CLEC4D, SLC35A2, LBR, HIF1A, RAD21, CYSLTR1, GABPA, RHOBTB1, ALDH3A1, MCM2, H4C8, PIGU, PADI2, SLC19A1, HLA-F, VDAC1,
NFKBIA, TCF4, HAND2, FBXW4, INSL5, IGFBP2, TMED9, IMPA1, AKT2, TMED7, ESR2, TP53, TMBIM1, GPR35, PRRT1, DDX3X, TUBB4B, HDAC2, MAP3K9, DACT1, RPL29, KDM1A, PARP4, RAD54B, MMP1,
GUCY2C, AMOTL2, DSG2, EPHA3, FGF1, CBX7, CHM, GPRC5A, SERTAD1, PTPN22, BMP1, CDH3, LRPPRC, PDGFRA, VWCE, NAA25, HES1, RASAL1, CLDN1, PLS3, BLNK, GAP43, CDHR5, UCHL1, HSPA4,
DECR1, SEMA4D, IGFBP3, HMGCS1, FGF9, TIA1, MIA, RPRD1B, IFT38, CSK, SMURF1, CDC37, PTK2B, TRIM15, PTGDS, CPQ, ITGAX, PTGER3, PTK7, ROBO1, RSPO1, CRTC3, BLACAT1, BAG3, HCRT,
HNRNPL, SLC17A5, GSS, SPINK4, PLAA, SLC2A4RG, ALDH1A1, RPL3, VDAC3, HERC2, ARHGAP11A, NPSR1, CXCL2, CHPT1, MAP3K7, MASTL, NRP2, FUT1, IGF2, TIPE1, SRC, LIMK1, FANCB, PTPN13, TLR6,
EGF, ASAH1, PTHLH, ARHGEF7, DAG1, CUEDC2, BIRC5, CDK2, PBRM1, KLK6, DGKE, TGFB1, SRSF11, ASPH, NID1, PRKG2, CEACAM1, PEDS1, SEA, CHKA, NR2C2, DHDDS, TM4SF5, SLC22A1, STING1,
CDC42BPA, GAL, TFPI2, CCR8, PPBP, VPS39, LRP1B, LYPD4, MIEN1, DKK1, SIAH1, PPL, FBXL5, SH2B3, PROX1, CCAR1, SART3, SAMHD1, MDK, GSTM5, MACF1, MT-CO1, OTUB1, HEY1, PLK4,
IFITM3, IL22RA1, PVR, RBM14-RBM4, ACSL4, TENM1, SOX12, MACC1, GSTT1, AAGAB, ICAM1, NTHL1, IRF8, GOT2, ARID3A, MON1B, CFL1, MCC, B3GALT5, ADAMTSL3, APRT, VDAC2, SLCO1B3, FBN2, SCRN1,
ATF6, YES1, PTPA, SPTAN1, TFF1, ASAP3, PRMT1, SMAD3, TGFBI, ULBP2, BIRC6, PLAAT4, OSM, SMAD9, ARHGAP17, CDC25A, LAPTM4B, EPHA8, CCR7, NQO1, CLCA2, AKT1, POU5F1, RAP1A, ARNT,
CMPK2, TNFSF15, ZNF331, ZYX, ADGRL2, CASP8, SYNJ2, CPSF4, PTK6, PAG1, MYL9, CRYZ, F2R, PTPN11, CXXC4, IGF2R, AZGP1, NOTCH1, APC, COMMD3-BMI1, TFF3, L1CAM, IFNA1, KLF13, CSF1R,
MAPK3, HNRNPM, BTG1, NPDC1, GINS3, GNAS, MAD2L2, HLA-E, SOCS3, COX5A, REG3A, MSC, APIP, MMP12, YBX1, AHSG, TAFAZZIN, TNF, H2AX, MST1R, DCDC2, SALL1, CDKN2A, COPS6, KRT1,
HMGA1, IGFBP5, GAN, AQP5, F7, PRM1, COPS5, SLC10A2, HNRNPU, ID3, ALOX15, IL1R1, MYOF, REG1B, TLR3, LIMS3, SLCO6A1, SLC7A5, REG1A, PLA2G10, MZF1, CHEK2, FEN1, CHST4, PTPRG,
NAT2, MT-CO2, PHGR1, LGALS8, PMP22, NTS, IL13, PTPRJ, ADH1B, TUG1, RBM3, EIF3I, RAB11A, UCP2, CCKBR, HPSE, BRD8, MBL2, TUBA4B, MUC16, HPGD, KMT2A, MPEG1, CYP2A6, ARSA,
SEC14L2, CYP1A2, DDHD1, PARP1, NDRG2, KPNA2, RTEL1, SELL, MAPK1, ZHX2, JARID2, PLD2, RUNX1, LOC102724023, SP4, CES2, FGF19, ATXN2, TSACC, TBC1D9, IRS2, ASCL2, PLCH1, CCL4, RARRES1,
TMEFF2, SALL4, GLB1, XRCC2, INO80, ENO1, CYFIP2, CHGA, KIT, PAX2, SMPD1, PLAUR, BLM, CCNDBP1, RCOR1, MTA1, ERCC2, FLOT1, TRAF6, CAMP, ALDH1A3, MINPP1, IL37, ROBO3, TNFRSF11A,
GCGR, NCF1, ALDH1B1, TRRAP, SPDEF, PSD3, TIMP2, YTHDC2, NR3C1, IMMP2L, SSTR2, SIGLEC7, NOX4, HSPB1, EDN1, CRAT, AICDA, CALML3, KLRK1, CCL3, H4C14, HSPA5, IL22, LUM, CCL21,
HOXA4, WEE1, MSX2, HRAS, GRP, TMEM258, ITPRID2, OAS3, RRS1, LGR5, PPOX, TAP1, USP19, MBD2, HCFC1, CUL1, DHFR, CLDN7, ACAT1, PSMD9, PPARGC1A, PRKDC, AURKB, ERCC6, PKN2,
TFEB, FLI1, RXRG, ETV6, PAK1, KLHL27, NME1-NME2, RRM2B, CLDN2, MPO, COL14A1, DKK4, FOXJ1, TNFRSF1B, CRKL, SLC26A2, SCD, COMT, GCG, ZMIZ1, ARMC8, SHMT2, BMP7, PPIB, UGT1A9,
IFNB1, TXNRD1, FOSB, STAT5A, USP14, MME, SPZ1, RAD51, CBLN2, PDCD4, DDX5, PRDM2, AXIN2, KLF5, IRS1, EGFR, TAS2R16, KARS1, ADORA2B, PCBP4, CFLAR, PADI3, TLR4, PCNA, BCL9,
MINDY4, LEPR, TFAP2A, NR1H4, NRDC, GSTP1, PPARGC1B, NOS1, RBM15B, KANK2, MAPK6, SLC25A37, AKR1B10, HYAL2, ECM1, KLK13, SLC3A2, FGF7, ATP2A3, NXN, PPDPF, EIF3B, RIPK1, TRERF1, KRT23,
MXD1, MMRN1, SOX4, PRKAA2, NUDT1, PTH, SRF, LOC102724560, TRPV4, PDIK1L, GIT1, MET, ADH1C, MAEL, CREBBP, PHLDB2, ZNF654, DDB2, POLD3, YPEL3, NEDD8, FGFR2, ABCB5, PRAP1, CA8,
CNBP, NAPEPLD, PKM, ERCC1, CD9, MALL, HSPA1A, PRMT5, SRSF6, TLR5, ZNF217, CXCR5, PER1, H4C4, SRSF1, LIMS4, KHDRBS1, NSUN5, CXADR, NFATC1, RB1, DBN1, BUB1B, GRPR, PTGER4,
MIP, AMACR, OAZ2, SRSF3, SUGP1, LIMS2, COMP, MAP3K8, HDGF, CUBN, RASGRF2, PALB2, CRP, HOXA9, RETREG3, CXCR6, ALPG, MYC, HPGDS, ATP7A, RPS19, CDK5, TCERG1L, FADD, ROR1,
PTPN6, H4C6, TNFRSF10B, PRC1, CNIH4, PHLPP1, CXCL16, HGF, MSRB1, REN, CCNE2, MBD4, EIF3E, EDNRA, IL34, VEGFA, CBR1, CRY2, HDAC9, NOTCH2, ERAP1, MAP6, TPT1, AGL, UGT1A6,
POTEF, TMEM208, EYA4, NTNG1, NRCAM, C5AR1, EPO, KLF2, FOXO1, HSD17B7, LTB4R, MYB, AKR1C3, CNR1, WT1, POLD1, SGK3, PSME3, ENPP3, S100A6, LATS1, C1QL3, XPO1, HEY2, HNF4A,
GNB5, CRYAB, RETN, RASA1, CCR1, HSPA1B, FABP1, TRIM27, MSH2, HSFY2, AXIN1, TP53RK, CXCL3, FAM193A, IL17A, FLT1, BGLAP, ACRBP, AHSA1, SIRT1, KCNH1, TENM4, CREM, HOXB9, RBM14,
TNFRSF1A, REV3L, SCN5A, ATG5, CCKAR, LDHA, RSPO3, DST, PTEN, BIRC7, FTO, VCAM1, INHA, HNRNPF, TNS4, TNFRSF25, XIAP, CST1, PLAT, BUB1, IQGAP1, EGR3, SYCE1L, SGMS2, GADD45A,
CP, INPPL1, SH3PXD2B, MPST, TYK2, ZIC1, DLD, DLEC1, CBX5, HSD11B2, HCAR2, NTRK1, PDLIM3, GRK3, CSE1L, PTGS1, PRKCI, UBE2C, PATZ1, COL11A2, PIGR, RPS6, MRC1, KCNQ1, PIK3CD,
SLC29A1, EPHX1, GSTM2, EPX, HNRNPC, JUNB, POLE, CSGALNACT1, TKT, JAZF1, CIT, PRPF40A, GLS, RPS6KA1, ALDH7A1, PPP1R13L, SHCBP1, ADA, FBXO11, CRB3, ITGB6, RUNX3, ING1, PSMD10, ANXA5,
IGSF1, MUC3A, PAEP, VNN1, CLEC3A, FLT3LG, OTUD3, EEF1A1, RUNX2, CASP14, RBMS3, TRAF1, CCL5, GC, PLEKHG6, AREG, H4C2, WNT5A, DOCK3, CEP57, RBBP6, NPTX1, COL12A1, FAM3B, SSTR1,
SRRM2, NPHS1, CCL4L1, CSF1, IDH1, APEX1, RBP7, CRISP2, SBF2, DUSP2, SPP1, SLC14A2, NLK, PRKG1, CARD8, ADIPOQ, IL18, SULT1A1, ALX3, DOK1, ALDH2, UBE2V1, ETV4, PCYT1A, ERBB3,
LNPK, SRPK1, CIRBP, CYSLTR2, BARD1, UBA52, ARHGAP24, ANO1, LRIT1, BRCA1, TRPV6, MTR, TNFRSF10D, ENTPD5, TMEM147, UBD, MAPK8, PDCD6, TXNDC15, NRP1, TCF7L2, BCL2, H4C16, IRF2, BMI1,
BMP5, ERN1, FZD7, CCT4, LGALS9, PTPN3, ABCC2, FBN1, YY1, SLC2A5, PMEL, FECH, SETD2, LOXL2, ASL, TACSTD2, MAP1LC3B, AFMID, PA2G4, TFG, DLL4, CUX1, LAT2, ALOX12B, IL1A,
CBX1, FOSL1, LYPD5, WRN, ATOH1, IGFBP1, BTBD9, ARHGEF2, EPHA1, BATF3, RITA1, RET, PRKCA, TNS3, PNKD, CXCL6, B3GNT8, TDP2, KCND3, ATF1, HCK, ANXA10, NR2F6, BIRC3, TRPS1,
FGFR4, PTK2, B4GALNT3, KRT20, IGF1, CSRNP1, PTPRM, IKBKB, AURKA, SAMD9, PAK5, LPA, EGLN3, FCMR, STAT3, KISS1R, CRMP1, SIRT6, ZBTB7A, VWA2, TLR2, HNRNPDL, AFP
